# 6,7-dimethyl-8-ribityllumazine synthase activity

Organism: Saccharomyces cerevisiae S288C
Source: Gene Ontology annotations
Aspect: molecular function
Evidence codes: IBA biological aspect of ancestor; IDA direct assay; IEA electronic annotation; RCA reviewed computational analysis

Catalysis of the reaction: 3,4-dihydroxy-2-butanone-4-phosphate + 5-amino-6-ribitylamino-2,4(1H,3H)-pyrimidinedione = 6,7-dimethyl-8-ribityllumazine + phosphate.

Genes annotated directly (1):
- RIB4 (lumazine synthase RIB4): enables, IDA PMID:7559556; IEA; IBA; RCA (part of flavin-containing compound biosynthetic process; occurs in cytosol; has input 5-amino-6-(D-ribitylamino)uracil; has input 2-hydroxy-3-oxobutyl phosphate; has output water)

Identifier: GO:0000906
Parent terms: is a transferase activity, transferring alkyl or aryl (other than methyl) groups
